# U2 snRNA 3'-end processing

Organism: Bos taurus
Source: Gene Ontology annotations
Aspect: biological process
Evidence codes: IEA electronic annotation

Any process involved in forming the mature 3' end of a U2 snRNA molecule.

Genes annotated directly (1):
- INTS1 (integrator complex subunit 1): involved in, IEA

Identifier: GO:0034474
Synonyms: U2 snRNA 3' end processing
Parent terms: is a snRNA 3'-end processing
